Organism: Candida dubliniensis CD36
Source: Gene Ontology annotations
Aspect: biological process
Evidence codes: IEA electronic annotation

Genes annotated directly (1):
- HOF1 (formin-binding protein): acts upstream of or within, IEA

Further genes annotated to more specific terms (2):
CD36_73140, KIN2

GO term: establishment of bipolar cell polarity
The specification and formation of bipolar intracellular organization or cell growth patterns. Bipolar organization is the organization that is a mirror image along an axis from a plane.
Identifier: GO:0061171
Parent terms: is a establishment of cell polarity
Child terms with annotated genes: cell growth mode switching, monopolar to bipolar (2)
